Pathway: Glycogenosis, Type IB
Species: Rattus norvegicus
Database: SMPDB, Enrichment Map gene sets
Identifier: SMP0000573
Note: members projected from human orthologs

Genes (19):
Aldoa, Bpgm, Eno1, Fbp1, G6pc1, Galm, Gpi, Hk2, Mdh2, Mpc1, Pank1, Pc, Pck1, Pgam2, Pgm1, Slc25a11, Slc2a2, Slc37a4, Tpi1l2
